Disease: Lynch syndrome 1
Species: Homo sapiens
Database: Alliance of Genome Resources disease annotations
Description: A Lynch syndrome that has material basis in heterozygous mutations in the MSH2 gene on chromosome 2p21-p16.
Identifier: DOID:0070271
Synonyms: COCA 1; COCA1; Colon cancer, familial nonpolyposis, type 1; FCC1; hereditary non-polyposis colon cancer type 1; hereditary nonpolyposis colorectal cancer, type 1
Parent terms: is a Lynch syndrome
Evidence codes: IAGP association of genotype and phenotype

Associated genes (1):
- MSH2 (mutS homolog 2): implicated, IAGP
